Organism: Homo sapiens
Source: ChEA3 tissue library, hematopoietic
Content: genes co-expressed with the factor in samples of this tissue

Co-expressed genes (300):
CA5A, TACC2, PLPP2, ZNF713, TLCD2, ZNF382, MOBP, DACT3, SSTR2, PDE4C, MOGAT3, RIMS2, TSPAN10, ZBTB8B, ZNF554, PCDHB1, GLB1L3, CHST6, RBM22P2, SLITRK2, CDKL5, HAMP, CHST5, FBXO27, TSLIG3C,
RP11-286N22.8, AC073065.3, WTIP, SLC1A6, MYO15A, GGT6, TCF23, MARVELD3, OPRD1, CAMK2B, ITIH5, SH2D3A, RP11-111M22.2, ANKS1B, CACNA1A, ZNF843, ZNF483, BCAS4, RILPL1, ADAMTS4, PKD1L2, SHISA9, ARPIN, USHBP1, CNKSR3,
P2RX5-TAX1BP3, ATP6V0D2, SCRG1, PRKN, C5AR2, FBXO48, NPFFR1, SLC24A2, DNAL1, COLEC12, SLC28A2, CFAP97D1, PLA2G4C, DRAXIN, EMP2, TFAP4, CYP4F8, ADAM29, CFAP221, MPLKIP, VSTM4, CFAP74, SCIN, RP11-307A17.2, C2orf92,
SLC16A10, LRTM1, HMGB1P39, KCTD19, SLC35E3, GTF2IRD2, FITM2, SCN3B, SHH, SYNPO2L, ETFBKMT, GHR, MGAT4C, DENND2A, CATSPERG, CNDP1, SPIRE2, ZNF774, NKAP, CFAP251, DISP2, DOCK8-AS1, SLC52A1, SAG, IFT22,
CPT1C, C3orf70, SLC7A14, AC006509.7, PCDHA9, GREB1, GJC1, CYP2B7P, AP4S1, ZNF716, PROSER3, RP11-354K4.1, DMWD, FBLIM1, DDX25, ZBTB8A, FRMPD1, PTGR2, ACOT11, SAMD5, HINFP, HES2, SLC14A2, CCR4, ST8SIA1,
SLC29A4, KCNH6, BMPR1A, PTPN3, FGF13, PCDHA5, TRIM73, KIR3DX1, LASP1NB, STRA6, TMEM130, HAP1, DENND2C, IGHVII-30-43, TYRO3, KCNJ6, RPLP0P2, EFCAB12, MYH7B, ZNF556, KB-1980E6.2, KSR2, CTRC, MRPS17P1, ONECUT3,
HERC2P8, CYP3A43, AC016712.1, A1BG, ADGRF1, MAS1, DNAJC22, SULT2A1, ARHGAP28, C4orf36, LRRC74B, RP11-113I24.1, PRSS27, GALR1, DAPK2, HERC2P5, AC156455.2, RP11-58E21.1, MDS2, CA6, LINC03042, HCAR1, B3GALT1, PRELP, ADGRG2,
PRR27, RERG, ASB18, YWHAQP5, PPP5D1P, SLC25A16, L2HGDH, PCDHA4, RFTN2, FARP1, NOS1, LRTOMT, ZNF383, SYP, WDPCP, WNT9B, ARHGEF4, SLC4A8, ACBD7, PGBD5, SPATA17, RBFOX3, GRAMD4P3, NUGGC, CYP27C1,
ATCAY, STMND1, FAM153B, SRGAP3, C9orf85, RHBG, LGI1, RP11-484L7.1, CCDC198, C15orf40, SEC14L6, FAM221A, HSD17B2, GPR157, SPATA6L, MPV17L, CCDC40, SHISA2, ABCA8, PPP1R13L, SOX13, TMEM52B, AC110926.4, OR9G2P, TRIM72,
GSDMA, RP4-667H12.4, AGPAT5P1, CTB-147N14.7, AC137527.2, RP11-153F5.2, MANSC1, AC009947.2, RP5-1193P9.2, AC007557.5, OTUD7B, AC006335.10, RP11-468N14.7, TERB1, XRCC2, FUT2, RP11-564H18.1, RP1-202I21.3, TNNT2, IGHVII-62-1, RP11-105L10.1, RP11-17E15.1, RP11-529J17.5, FXYD6P3, RP11-627K11.5,
AC005042.1, AC006499.9, AC007322.5, AC008622.1, AC008641.1, AC011380.1, AC012363.1, AC016734.1, AC018902.1, AC022210.1, AC026449.1, AC055866.1, AC069499.1, AC073130.2, AC091304.1, AC098784.1, AC104581.1, AC105009.1, AC126407.1, AL049872.1, AL138751.1, AL158839.1, AL356135.1, AP001888.1, CR759815.1,
CR847794.1, CT476828.15, CT476828.7, CT476828.8, CTD-2031P19.4, GU182354.5, GU182358.3, HCG19P, IGHD1-1, IGHD1-14, IGHD1-20, IGHD1-26, IGHD1-7, IGHD1OR15-1A, IGHD1OR15-1B, IGHD2-21, IGHD4-11, IGHD4-17, IGHD4-23, IGHD4-4, IGHD4OR15-4A, IGHD4OR15-4B, IGHD5-12, IGHD5-18, IGHD5-24

Transcription factor: ZNF793 (zinc finger protein 793)
